microRNA set: Ovary
Species: Homo sapiens
Database: miEAA, miRWalk Organs mature

microRNAs (13):
- hsa-miR-101-3p
- hsa-miR-125a-5p
- hsa-miR-140-5p
- hsa-miR-141-3p
- hsa-miR-143-3p
- hsa-miR-199a-5p
- hsa-miR-200a-3p
- hsa-miR-200b-3p
- hsa-miR-200c-3p
- hsa-miR-212-3p
- hsa-miR-29c-3p
- hsa-miR-429
- hsa-miR-9-5p
